Gene list: Hereditary clear cell renal cell carcinoma ORPHA:422526
Species: Homo sapiens
Database: Enrichr library Orphanet Augmented 2021
Set type: genes associated with a disease
Resource: http://www.orphadata.org/

Genes (107):
- CLEC4E (C-type lectin domain family 4 member E)
- SCML4 (Scm polycomb group protein like 4)
- CSF3R (colony stimulating factor 3 receptor)
- C1orf162 (chromosome 1 open reading frame 162)
- CR1 (complement C3b/C4b receptor 1 (Knops blood group))
- KLRG1 (killer cell lectin like receptor G1)
- C16orf54 (chromosome 16 open reading frame 54)
- PTPRC (protein tyrosine phosphatase receptor type C)
- NIBAN3 (niban apoptosis regulator 3)
- ACAP1 (ArfGAP with coiled-coil, ankyrin repeat and PH domains 1)
- SIGLEC10 (sialic acid binding Ig like lectin 10)
- AOAH (acyloxyacyl hydrolase)
- CLK4 (CDC like kinase 4)
- LILRA2 (leukocyte immunoglobulin like receptor A2)
- SLC24A4 (solute carrier family 24 member 4)
- ARHGAP15 (Rho GTPase activating protein 15)
- MYO1F (myosin IF)
- TAGAP (T cell activation RhoGTPase activating protein)
- MEFV (MEFV innate immunity regulator, pyrin)
- FCRL1 (Fc receptor like 1)
- TASL (TLR adaptor interacting with endolysosomal SLC15A4)
- FHIT (fragile histidine triad diadenosine triphosphatase)
- CARD8 (caspase recruitment domain family member 8)
- TNFSF8 (TNF superfamily member 8)
- CD300LB (CD300 molecule like family member b)
- PARP15 (poly(ADP-ribose) polymerase family member 15)
- ATG16L2 (autophagy related 16 like 2)
- LRRC25 (leucine rich repeat containing 25)
- JAML (junction adhesion molecule like)
- SLAMF6 (SLAM family member 6)
- CARINH (colitis associated IRF1 antisense regulator of intestinal homeostasis)
- FCAR (Fc alpha receptor)
- SLC11A1 (solute carrier family 11 member 1)
- LAIR1 (leukocyte associated immunoglobulin like receptor 1)
- DIRC3 (disrupted in renal carcinoma 3)
- IL10RA (interleukin 10 receptor subunit alpha)
- LILRA6 (leukocyte immunoglobulin like receptor A6)
- FLCN (folliculin)
- SCIMP (SLP adaptor and CSK interacting membrane protein)
- DPEP2 (dipeptidase 2)
- SLC25A45 (solute carrier family 25 member 45)
- CLEC4A (C-type lectin domain family 4 member A)
- ELMOD3 (ELMO domain containing 3)
- CREBRF (CREB3 regulatory factor)
- LST1 (leukocyte specific transcript 1)
- GPR65 (G protein-coupled receptor 65)
- CYTH4 (cytohesin 4)
- ITGAX (integrin subunit alpha X)
- LAT (linker for activation of T cells)
- TIPE2 (TNF alpha induced protein 8 like 2)
- PHYKPL (5-phosphohydroxy-L-lysine phospho-lyase)
- TCEANC (transcription elongation factor A N-terminal and central domain containing)
- USP15 (ubiquitin specific peptidase 15)
- PATL2 (PAT1 homolog 2)
- SIGLEC9 (sialic acid binding Ig like lectin 9)
- PEAK3 (PEAK family member 3)
- GIMAP1 (GTPase, IMAP family member 1)
- IL16 (interleukin 16)
- RNF139 (ring finger protein 139)
- HAVCR2 (hepatitis A virus cellular receptor 2)
- CD84 (CD84 molecule)
- RCSD1 (RCSD domain containing 1)
- EPC1 (enhancer of polycomb 1)
- LINS1 (lines homolog 1)
- MEI1 (meiotic double-stranded break formation protein 1)
- LILRA5 (leukocyte immunoglobulin like receptor A5)
- TRAF3IP3 (TRAF3 interacting protein 3)
- CLEC12A (C-type lectin domain family 12 member A)
- C3orf62 (chromosome 3 open reading frame 62)
- CFP (complement factor properdin)
- HSPBAP1 (HSPB1 associated protein 1)
- LY9 (lymphocyte antigen 9)
- SIRPB1 (signal regulatory protein beta 1)
- GPR141 (G protein-coupled receptor 141)
- BEST1 (bestrophin 1)
- NAIP (NLR family apoptosis inhibitory protein)
- P2RX7 (purinergic receptor P2X 7)
- ANKRD44 (ankyrin repeat domain 44)
- PYHIN1 (pyrin and HIN domain family member 1)
- SNX20 (sorting nexin 20)
- ITK (IL2 inducible T cell kinase)
- SLC49A4 (solute carrier family 49 member 4)
- SLFN12L (schlafen family member 12 like)
- TSPAN32 (tetraspanin 32)
- ZNF333 (zinc finger protein 333)
- EZH1 (enhancer of zeste 1 polycomb repressive complex 2 subunit)
- OGG1 (8-oxoguanine DNA glycosylase)
- KLRD1 (killer cell lectin like receptor D1)
- ZC3H12D (zinc finger CCCH-type containing 12D)
- CLEC2D (C-type lectin domain family 2 member D)
- PRAM1 (PML-RARA regulated adaptor molecule 1)
- RASGRP4 (RAS guanyl releasing protein 4)
- RSRP1 (arginine and serine rich protein 1)
- ADGRE4P (adhesion G protein-coupled receptor E4, pseudogene)
- FCN1 (ficolin 1)
- CLEC7A (C-type lectin domain containing 7A)
- LILRB1 (leukocyte immunoglobulin like receptor B1)
- IL12RB1 (interleukin 12 receptor subunit beta 1)
- C11orf21 (chromosome 11 open reading frame 21)
- CD37 (CD37 molecule)
- ARHGAP9 (Rho GTPase activating protein 9)
- PSTPIP1 (proline-serine-threonine phosphatase interacting protein 1)
- ARRDC5 (arrestin domain containing 5)
- IGSF6 (immunoglobulin superfamily member 6)
- NLRP12 (NLR family pyrin domain containing 12)
- NCKAP1L (NCK associated protein 1 like)
- C5AR2 (complement C5a receptor 2)
